Organism: Homo sapiens
Source: Gene Ontology annotations
Aspect: biological process
Evidence codes: IEA electronic annotation; ISS sequence or structural similarity

Genes annotated directly (4):
- GATA4 (GATA binding protein 4): involved in, ISS; IEA
- HEY1 (hes related family bHLH transcription factor with YRPW motif 1): involved in, ISS
- OLFM1 (olfactomedin 1): involved in, ISS
- SMAD4 (SMAD family member 4): involved in, ISS; IEA

Further genes annotated to more specific terms (3):
NOTCH1, DCHS1, ZFPM1

GO term: atrioventricular valve formation
The developmental process pertaining to the initial formation of the atrioventricular valve from unspecified parts. This process begins with the specific processes that contribute to the appearance of the discrete structure and ends when the structural rudiment is recognizable.
Identifier: GO:0003190
Synonyms: AV valve formation
Parent terms: is a heart valve formation; part of atrioventricular valve morphogenesis
Child terms with annotated genes: mitral valve formation (3); tricuspid valve formation (1)
